ovary (part 6 of 7)
Mus musculus, Alliance of Genome Resources curated wild-type expression

Identifier: EMAPA:17962
Parent terms: is a gonad; is a organ; part of female reproductive system
Child terms with annotated genes: surface epithelium of ovary (41); germ cell of ovary (1714); rete ovarii of ovary (9); mesenchymal stroma of ovary (133); developing vasculature of ovary (21); vasculature of ovary (4); corpus luteum (54); tunica albuginea of ovary (3); ovigerous cord (1649); ovary follicle (278); ovary theca (36); ovary cortex (3); ovary medulla (1)
Aspect: anatomical structure
Further genes annotated only to more specific terms: 812

Genes expressed here, continued:
- Braf: (TS28, northern) PMID:1690378; (TS28, RT-PCR)
- Phf12: (TS23, RNA in situ)
- Tmprss3 (transmembrane protease, serine 3): (TS22, RNA in situ) PMID:12466854
- Grm8: (TS28, RT-PCR)
- Kpna2: (TS20, RNA in situ); (TS20, RNA in situ) PMID:17452023; 9 more
- Hmga1 (high mobility group AT-hook 1): (TS23, RNA in situ)
- Hacd3: (TS28, RT-PCR) PMID:17431699
- Mir194-2: (TS28, RT-PCR) PMID:17597072
- Foxp1: (TS28, RT-PCR) PMID:24982181; (TS28, knock-in reporter) PMID:24194600
- Plekha5: (TS22, RNA in situ) PMID:11044607
- Gata1: (TS23, RNA in situ)
- Zfp597: (TS23, RNA in situ)
- Igkc: (TS28, RT-PCR)
- Tex2: (TS28, knock-in reporter) PMID:24194600
- Ehbp1l1: (TS21, RNA in situ)
- Mmp21: (TS28, RT-PCR) PMID:14691307
- Daam2: (TS28, knock-in reporter) PMID:24194600; (TS23, RNA in situ)
- Hectd4: (TS22, RT-PCR) PMID:20168089
- Zfp113: (TS23, RNA in situ)
- Hivep1: (TS23, RNA in situ)
- Gja4: (TS25, RT-PCR) PMID:15255617
- Shox2: (TS23, RNA in situ); (TS21, RNA in situ)
- Col4a5: (TS20, RNA in situ)
- Mcm7: (TS28, RT-PCR)
- Zfp3: (TS23, RNA in situ)
- H2-Q6: (TS28, RT-PCR) PMID:18416856
- Tgif1: (TS26, RT-PCR) PMID:15749073; (TS28, RT-PCR) PMID:15749073; 1 more
- Hs3st3b1: (TS21, RNA in situ)
- Exoc8: (TS28, knock-in reporter) PMID:24194600
- Fbxo30: (TS28, knock-in reporter) PMID:24194600; (TS20, RNA in situ)
- Adar: (TS28, knock-in reporter) PMID:24194600
- Srf: (TS23, RNA in situ)
- Fbln2: (TS20, RT-PCR) PMID:19864314
- Mmp16: (TS28, knock-in reporter); (TS28, RT-PCR)
- Gins4: (TS28, knock-in reporter) PMID:24194600; (TS28, knock-in reporter) PMID:24244394
- H2-T27: (TS28, RT-PCR) PMID:18416856
- Nxph3 (neurexophilin 3): (TS23, RNA in situ)
- Tbx22: (TS28, knock-in reporter) PMID:24194600
- Slc6a13: (TS28, RT-PCR)
- Insr: (TS23, RT-PCR) PMID:35084365
- Cdc34: (TS28, knock-in reporter) PMID:24194600
- Smarcd3: (TS23, RNA in situ)
- Eva1c: (TS22, RNA in situ) PMID:12466854; (TS28, RT-PCR) PMID:12466854
- Ptprv: (TS28, knock-in reporter) PMID:15042706; (TS28, northern) PMID:15042706; 2 more
- Acvr1c: (TS28, knock-in reporter) PMID:24194600
- Pglyrp1: (TS23, RNA in situ)
- Tmpo: (TS28, RT-PCR)
- Kcnk7: (TS28, RT-PCR) PMID:10206991
- Prnp: (TS24, RT-PCR) PMID:21483752; (TS28, RT-PCR) PMID:21483752; 1 more
- Serpine2: (TS22, RT-PCR) PMID:15533830; (TS20, RT-PCR) PMID:15533830; 1 more
- Vsig8: (TS28, knock-in reporter) PMID:24194600
- Scaper: (TS23, RNA in situ)
- Drg1: (TS28, western) PMID:1280421
- Dlx2: (TS23, RNA in situ)
- Rspo1: (TS27, RT-PCR) PMID:18250097; (TS21, RNA in situ); 12 more
- Vps29: (TS22, RNA in situ) PMID:11044607
- Zfp148: (TS20, RNA in situ) PMID:12524542; (TS23, RNA in situ)
- Rela (Rela proto-oncogene, NFKB subunit): (TS23, RNA in situ)
- Lama5 (laminin, alpha 5): (TS28, knock-in reporter) PMID:24194600
- H2-DMa: (TS28, RT-PCR)
- Trpc6: (TS28, knock-in reporter) PMID:24194600
- Lrp1: (TS28, knock-in reporter) PMID:24194600
- Gabpa (GA repeat binding protein, alpha): (TS22, RNA in situ) PMID:12466854; (TS28, RT-PCR) PMID:15656975; 1 more
- Morc2a: (TS28, knock-in reporter) PMID:24194600
- Rab43: (TS28, knock-in reporter) PMID:24194600
- Hoxc10 (homeobox C10): (TS28, northern) PMID:1353983; (TS28, RT-PCR)
- Htr3b: (TS28, knock-in reporter) PMID:24194600
- Maf: (TS23, RNA in situ); (TS21, RNA in situ)
- Wdr12 (WD repeat domain 12): (TS28, knock-in reporter) PMID:24194600
- Ylpm1: (TS28, knock-in reporter) PMID:24194600
- Has1: (TS28, knock-in reporter) PMID:24194600
- Zfp668 (zinc finger protein 668): (TS23, RNA in situ)
- Rps29: (TS28, RT-PCR)
- Gtf2f1: (TS20, RNA in situ); (TS23, RNA in situ)
- Glis1: (TS23, RNA in situ); (TS28, RT-PCR) PMID:21654807
- Kdm3a: (TS23, RT-PCR) PMID:35084365
- Melk: (TS28, RT-PCR) PMID:10417823
- Pdk4: (TS28, knock-in reporter) PMID:24194600
- Eno3: (TS28, RT-PCR)
- Antkmt (adenine nucleotide translocase lysine methyltransferase): (TS28, knock-in reporter) PMID:24194600
- Pcsk6: (TS23, RNA in situ)
- Col1a2: (TS28, knock-in reporter) PMID:24194600; (TS23, RNA in situ)
- Tfap2a: (TS21, RT-PCR) PMID:20962249; (TS23, RT-PCR) PMID:20962249
- Cpq: (TS23, RNA in situ)
- Cyp11a1: (TS21, RT-PCR) PMID:25725066; (TS21, RT-PCR) PMID:35921234; 6 more
- Acss1: (TS20, RNA in situ)
- Dll1: (TS28, RT-PCR) PMID:24982181
- Bhlha9: (TS23, RNA in situ)
- Dkk4: (TS28, RT-PCR) PMID:18351675
- Uqcrq: (TS28, RT-PCR) PMID:16901643
- Brwd1: (TS28, RT-PCR) PMID:12466854; (TS28, northern) PMID:12359327; 1 more
- Actr6: (TS23, RNA in situ)
- Med6: (TS23, RNA in situ)
- Prss2 (serine protease 2): (TS28, knock-in reporter) PMID:24194600
- Scnn1b: (TS21, RNA in situ); (TS28, knock-in reporter) PMID:24194600
- Ston1: (TS23, RNA in situ)
- Eps8l3: (TS28, RT-PCR) PMID:14565974
- Tgif2lx1 (TGFB-induced factor homeobox 2-like, X-linked 1): (TS23, RNA in situ)
- Arid3a (AT-rich interaction domain 3A): (TS20, RNA in situ); (TS23, RNA in situ); 2 more
- Cd55: (TS28, knock-in reporter) PMID:24194600; (TS28, RT-PCR)
- Zfp764: (TS23, RNA in situ)
- Ada: (TS28, RT-PCR)
- Edn3: (TS28, RT-PCR) PMID:10194519
- Slx: (TS26, RT-PCR) PMID:12390899
- Tesmin: (TS28, RT-PCR) PMID:14648882; (TS21, RT-PCR) PMID:14648882; 4 more
- Psmc4: (TS21, RNA in situ) PMID:14595844
- Sars1: (TS28, knock-in reporter) PMID:24194600
- Ecsit: (TS23, RNA in situ)
- Saa3: (TS28, knock-in reporter) PMID:24194600
- Olig3: (TS23, RNA in situ)
- Zfp316: (TS23, RNA in situ)
- Acvrl1: (TS28, knock-in reporter); (TS28, RT-PCR)
- Tfap2c: (TS21, RT-PCR) PMID:20962249; (TS23, RT-PCR) PMID:20962249
- Smc1b: (TS21, RT-PCR) PMID:22844512; (TS20, RT-PCR) PMID:22844512
- Adcy7: (TS28, knock-in reporter); (TS28, RT-PCR)
- Ano6: (TS22, RNA in situ) PMID:18729231
- Limch1 (LIM and calponin homology domains 1): (TS28, knock-in reporter) PMID:24194600
- Hoxd1: (TS22, RNA in situ) PMID:11731253
- Neo1: (TS28, northern) PMID:9264410; (TS28, RT-PCR) PMID:9264410
- Tfdp1: (TS23, RNA in situ); (TS20, RNA in situ)
- Dnd1: (TS20, RNA in situ) PMID:15902260
- C1qtnf12: (TS23, RNA in situ)
- Lama4: (TS28, knock-in reporter) PMID:24194600; (TS20, RNA in situ); 1 more
- Ablim1: (TS23, RNA in situ)
- Zranb1: (TS23, RNA in situ)
- Pon3: (TS28, RT-PCR)
- Btrc: (TS28, knock-in reporter) PMID:24194600; (TS23, RNA in situ)
- Nobox: (TS27, RT-PCR) PMID:19014927; (TS27, RT-PCR) PMID:27050391; 1 more
- Mknk2: (TS23, RNA in situ)
- Fzd10: (TS27, RT-PCR) PMID:18351675; (TS28, RT-PCR); 1 more
- Rab23 (RAB23, member RAS oncogene family): (TS28, knock-in reporter) PMID:24194600
- Phf20: (TS23, RNA in situ)
- Adamts9: (TS28, knock-in reporter) PMID:24194600
- Col6a4: (TS28, RT-PCR) PMID:21057832; (TS28, RT-PCR) PMID:18276594
- Hc: (TS28, knock-in reporter) PMID:24194600
- Kif5a: (TS28, knock-in reporter) PMID:24194600
- Robo4: (TS23, RNA in situ)
- Alkbh1 (alkB homolog 1, histone H2A dioxygenase): (TS28, RT-PCR) PMID:21072209
- Irf5: (TS23, RNA in situ)
- Zbtb3: (TS23, RNA in situ)
- Cr1l: (TS28, RT-PCR); (TS23, RNA in situ)
- Mrps25: (TS28, knock-in reporter) PMID:24194600
- Vamp4 (vesicle-associated membrane protein 4): (TS21, immunohistochemistry) PMID:18321981
- Cdk6: (TS28, knock-in reporter) PMID:24194600; (TS28, RT-PCR) PMID:24982181
- Moxd1: (TS28, knock-in reporter) PMID:24194600
- Hemgn: (TS28, knock-in reporter) PMID:24194600
- Tac2: (TS28, RT-PCR)
- Fn1 (fibronectin 1): (TS28, immunohistochemistry) PMID:9810706
- Tpgs2: (TS28, knock-in reporter) PMID:24194600
- Kcnb1: (TS28, knock-in reporter) PMID:24194600
- Zbtb35: (TS28, RT-PCR) PMID:12163020
- Ubox5 (U box domain containing 5): (TS23, RNA in situ)
- Slc1a3: (TS28, knock-in reporter) PMID:24194600
- Trim24: (TS23, RNA in situ); (TS26, RNA in situ) PMID:10525195
- Set: (TS28, northern) PMID:1630450; (TS28, RNA in situ) PMID:10847589
- Edn1: (TS28, RT-PCR); (TS28, RT-PCR) PMID:10194519
- Coq4 (coenzyme Q4): (TS28, northern) PMID:12051830
- Tfb2m: (TS28, RT-PCR)
- Magea8: (TS22, RT-PCR); (TS26, RT-PCR)
- Ficd: (TS28, knock-in reporter) PMID:24194600
- Igf2bp3: (TS20, immunohistochemistry) PMID:16049158; (TS22, immunohistochemistry) PMID:16049158; 1 more
- Slco5a1: (TS28, RT-PCR) PMID:19043588
- Wdr82: (TS28, western) PMID:21123813
- Inha: (TS24, RNA in situ); (TS28, RT-PCR) PMID:17071781; 2 more
- Pisrt1: (TS21, RNA in situ) PMID:16137905; (TS28, RT-PCR) PMID:16137905; 5 more
- Stat3: (TS27, RT-PCR) PMID:27050391; (TS27, RT-PCR) PMID:15749075; 18 more
- Mir6236: (TS22, RT-PCR) PMID:41255714; (TS20, RT-PCR) PMID:41255714
- Sgta: (TS28, knock-in reporter) PMID:24194600
- Fzd3: (TS27, RT-PCR) PMID:18351675; (TS28, RT-PCR) PMID:18351675; 2 more
- Il6st: (TS28, immunohistochemistry) PMID:12900446; (TS22, western) PMID:12900446; 1 more
- Lipn: (TS28, knock-in reporter) PMID:24194600
- Creb3l3: (TS23, RNA in situ)
- Srms: (TS28, RT-PCR)
- Mapk9: (TS23, RT-PCR) PMID:38310234; (TS25, RT-PCR) PMID:38310234; 1 more
- Slc1a4: (TS28, immunohistochemistry) PMID:15631009
- Lhx1: (TS23, RNA in situ); (TS23, RT-PCR) PMID:35084365; 2 more
- Lvrn: (TS28, RT-PCR) PMID:30745494
- Dpf3: (TS23, RNA in situ)
- Etd: (TS28, RT-PCR) PMID:25725066; (TS22, RT-PCR) PMID:12617826; 5 more
- Zfp961: (TS28, knock-in reporter) PMID:24194600
- Dppa2: (TS20, RNA in situ) PMID:16990585; (TS20, RT-PCR) PMID:16990585; 6 more
- Smad3: (TS23, RNA in situ)
- Lims1: (TS20, RNA in situ); (TS23, RNA in situ)
- Trim33: (TS23, RNA in situ)
- Rack1 (receptor for activated C kinase 1): (TS23, RNA in situ)
- Ramp1: (TS28, knock-in reporter) PMID:24194600
- Trib2: (TS28, knock-in reporter) PMID:24194600
- Tubb2a: (TS28, RT-PCR)
- Lamb3: (TS28, RT-PCR)
- Pwp2: (TS28, RT-PCR) PMID:12466854; (TS22, RNA in situ) PMID:12466854
- Inca1: (TS21, RNA in situ)
- Araf: (TS28, northern) PMID:1690378; (TS23, RNA in situ)
- Krt18: (TS28, immunohistochemistry) PMID:9810706; (TS27, RT-PCR) PMID:9810706; 3 more
- Tnip1 (TNFAIP3 interacting protein 1): (TS28, knock-in reporter) PMID:24194600; (TS22, RNA in situ) PMID:11044607
- Ctsb (cathepsin B): (TS28, RNase protection) PMID:10600178
- Il11ra1: (TS28, RT-PCR) PMID:9073505
- Itgb4: (TS28, RT-PCR)
- Cul1: (TS28, western) PMID:10531039
- Igh-V7183: (TS28, RT-PCR)
- Sppl3: (TS22, RNA in situ) PMID:11044607
- Nfib: (TS23, RNA in situ)
- Fabp6: (TS28, RT-PCR)
- Pigq: (TS28, knock-in reporter) PMID:24194600
- Itga4: (TS21, RNA in situ); (TS28, RT-PCR)
- Zfp111: (TS23, RNA in situ)
- Zfp747 (zinc finger protein 747): (TS23, RNA in situ)
- D11Pas42: (TS28, RT-PCR) PMID:12383505
- Dsp: (TS21, immunohistochemistry) PMID:28760667; (TS27, RT-PCR) PMID:35119382; 3 more
- Tgfa: (TS28, RT-PCR)
- Kcnq1: (TS28, northern) PMID:9467008
- Myct1: (TS21, RNA in situ)
- Grhl1: (TS21, RNA in situ); (TS23, RNA in situ)
- Tppp: (TS28, knock-in reporter) PMID:24194600
- Cxcl12: (TS28, RT-PCR); (TS28, RT-PCR) PMID:18648536
- Lix1l: (TS21, RNA in situ)
- Ift54: (TS23, RNA in situ)
- Ccne2 (cyclin E2): (TS28, RT-PCR) PMID:24982181; (TS21, RNA in situ); 1 more
- Fgfr3: (TS28, northern) PMID:8382556
- Vnn1: (TS22, RT-PCR) PMID:15533830; (TS20, RT-PCR) PMID:15533830; 1 more
- Nlrp4g (NLR family, pyrin domain containing 4G): (TS28, RT-PCR) PMID:23751860; (TS28, western) PMID:23751860
- Atf7: (TS23, RNA in situ)
- D11Pas61: (TS28, RT-PCR) PMID:12383505
- Myl4 (myosin, light polypeptide 4): (TS28, RT-PCR)
- Col14a1: (TS20, RT-PCR) PMID:19864314; (TS21, RT-PCR) PMID:19864314
- Zfp36l2: (TS28, northern) PMID:19633199
- Fmn1: (TS28, northern) PMID:2392150
- Slc2a1: (TS28, RT-PCR)
- Kit: (TS28, immunohistochemistry) PMID:33186096; (TS28, immunohistochemistry) PMID:23039116; 10 more
- Cxadr: (TS28, RT-PCR) PMID:12466854; (TS28, RT-PCR) PMID:27226313
- Ncoa5: (TS28, knock-in reporter) PMID:24194600
- Skil: (TS27, RNA in situ) PMID:8834472
- Evi2b: (TS28, knock-in reporter) PMID:24194600
- Ykt6: (TS21, RNA in situ) PMID:14595844
- Psmc6: (TS28, knock-in reporter) PMID:24194600
- Ttf1: (TS23, RNA in situ)
- Cnot10: (TS28, western) PMID:21741365
- Tnpo2 (transportin 2 (importin 3, karyopherin beta 2b)): (TS28, knock-in reporter) PMID:24194600
- Dnajc15: (TS21, RNA in situ)
- Trip4: (TS23, RNA in situ)
- Cux1: (TS23, RNA in situ)
- Mir449c: (TS28, RT-PCR) PMID:24982181
- Lgals1: (TS21, RNA in situ)
- Crym: (TS28, knock-in reporter) PMID:24194600
- Syne2: (TS28, RT-PCR) PMID:22826121; (TS26, RT-PCR) PMID:22826121
- Elk1: (TS23, RNA in situ); (TS28, knock-in reporter) PMID:24194600
- Spin1: (TS26, RT-PCR) PMID:23894536; (TS28, RT-PCR) PMID:23894536; 2 more
- Sec63: (TS28, knock-in reporter) PMID:24194600
- Amacr: (TS23, RNA in situ)
- Cyp7b1: (TS28, RT-PCR)
- Crip2: (TS23, RNA in situ)
- Chrm4: (TS28, knock-in reporter) PMID:24194600
- Rps6ka2: (TS28, western) PMID:10430666; (TS28, northern) PMID:10430666
- Cmtr2: (TS28, knock-in reporter) PMID:24194600
- Ddt: (TS28, knock-in reporter) PMID:24194600; (TS21, RNA in situ)
- Dclk2: (TS22, RNA in situ) PMID:16869982
- Zfand5: (TS23, RNA in situ)
- Dnajc14: (TS28, knock-in reporter) PMID:24194600
- Tyw1: (TS28, knock-in reporter) PMID:24194600
- Ube2b: (TS28, knock-in reporter) PMID:24194600
- Lhx1os: (TS20, RNA in situ)
- Bnc1: (TS27, immunohistochemistry) PMID:26923665
- Tbx4: (TS21, RNA in situ) PMID:22223620
- Plxna2: (TS23, RNA in situ)
- Rasa3: (TS28, knock-in reporter) PMID:24194600
- Rxfp2: (TS28, RT-PCR) PMID:15256493
- Nub1 (negative regulator of ubiquitin-like proteins 1): (TS28, knock-in reporter) PMID:24194600
- Ccdc120: (TS28, knock-in reporter) PMID:24194600
- Nisch: (TS21, RNA in situ) PMID:14595844; (TS28, knock-in reporter) PMID:24194600; 1 more
- Gm773: (TS28, RT-PCR) PMID:34326397
- Wiz: (TS23, RNA in situ)
- Clca2: (TS28, RT-PCR); (TS28, knock-in reporter)
- Cep83os: (TS20, RT-PCR) PMID:22844512; (TS21, RT-PCR) PMID:22844512
- Pbx2: (TS21, RNA in situ); (TS28, RT-PCR) PMID:11335119
- Wnt16: (TS23, RNA in situ); (TS27, RT-PCR) PMID:18351675; 1 more
- Dennd2d: (TS28, knock-in reporter) PMID:24194600
- Gata6: (TS21, RT-PCR) PMID:23769843; (TS26, RNA in situ) PMID:9231805; 3 more
- Epas1: (TS28, knock-in reporter) PMID:24194600; (TS23, RNA in situ)
- Adam21: (TS28, RT-PCR)
- Katnb1: (TS28, knock-in reporter) PMID:24194600
- Tst: (TS23, RNA in situ)
- Atrx (ATRX, chromatin remodeler): (TS24, RNA in situ) PMID:21672208
- Zkscan2: (TS23, RNA in situ)
- Tor1aip1: (TS28, knock-in reporter) PMID:24194600
- Pcx: (TS28, knock-in reporter) PMID:24194600
- Ubp1: (TS28, knock-in reporter) PMID:24194600
- Smarca5: (TS21, RNA in situ); (TS23, RNA in situ); 1 more
- Rnf17: (TS23, RNA in situ)
- Mageb5: (TS26, RT-PCR); (TS22, RT-PCR)
- Nuf2: (TS20, RNA in situ)
- Serf2: (TS28, knock-in reporter) PMID:24194600
- Nxn (nucleoredoxin): (TS28, knock-in reporter) PMID:24194600
- Ednrb: (TS28, RT-PCR) PMID:10194519
- Prdm15: (TS28, RT-PCR) PMID:12466854
- Dop1b: (TS28, RT-PCR) PMID:12466854
- Otud4: (TS28, knock-in reporter) PMID:24194600
- Cnot9: (TS28, western) PMID:21741365
- Rnf40: (TS23, RNA in situ)
- Ednra (endothelin receptor type A): (TS28, RT-PCR) PMID:10194519; (TS28, knock-in reporter) PMID:24194600
- Ntrk1 (neurotrophic tyrosine kinase, receptor, type 1): (TS22, RNA in situ) PMID:11044607; (TS23, RT-PCR) PMID:35084365
- Rnf103: (TS23, RNA in situ)
- Dcp1a: (TS28, western) PMID:33813271; (TS23, RNA in situ)
- Carf: (TS28, knock-in reporter) PMID:24194600
- Ilf2: (TS21, RNA in situ) PMID:11804788; (TS28, northern) PMID:11804788
- Ssr1: (TS23, RNA in situ)
- Gapvd1: (TS22, RNA in situ) PMID:11044607
- Pramel3a: (TS27, RNA in situ); (TS24, RNA in situ)
- Piwil2: (TS21, RT-PCR) PMID:11578866; (TS21, RNA in situ) PMID:19114715; 9 more
- Npff: (TS28, knock-in reporter) PMID:24194600
- Tollip: (TS23, RNA in situ)
- Cst12: (TS27, RNA in situ); (TS28, RT-PCR) PMID:18391548; 1 more
- Capn7: (TS28, RT-PCR); (TS28, knock-in reporter)
- Mat2b: (TS28, RT-PCR) PMID:30265288
- Mtf2: (TS23, RNA in situ)
- Hspa4l: (TS28, RT-PCR) PMID:17431699; (TS28, RT-PCR)
- Zkscan5: (TS23, RNA in situ)
- Nabp1: (TS21, RNA in situ)
- Gm2a: (TS23, RNA in situ) PMID:21267068
- Tgfbr3: (TS20, RT-PCR) PMID:18236212; (TS27, RT-PCR) PMID:18236212; 2 more
- Lrrc8a: (TS28, knock-in reporter) PMID:24194600
- Mid1: (TS23, RNA in situ)
- Hmgcs2: (TS22, RNA in situ); (TS23, RNA in situ); 3 more
- 4930422N03Rik: (TS21, RT-PCR) PMID:22844512; (TS20, RNA in situ); 7 more
- Adnp2: (TS28, RT-PCR) PMID:18179478
- Sema6c: (TS28, knock-in reporter); (TS23, RNA in situ); 1 more
- Ipo5: (TS22, western) PMID:26399853; (TS27, western) PMID:17654710; 10 more
- Gnb5: (TS23, RNA in situ)
- Cacna1s: (TS28, knock-in reporter) PMID:24194600
- Mrps22: (TS28, RT-PCR) PMID:32376682
- Sstr4: (TS28, RT-PCR)
- Ets2: (TS22, RNA in situ) PMID:12466854; (TS28, RT-PCR) PMID:12466854; 2 more
- Lypla1: (TS28, knock-in reporter) PMID:24194600
- H3f3a: (TS28, RT-PCR) PMID:26159997; (TS25, northern) PMID:9174168; 6 more
- Sumf1 (sulfatase modifying factor 1): (TS28, knock-in reporter) PMID:24194600
- M1ap: (TS21, RNA in situ) PMID:22844512; (TS21, RNA in situ); 7 more
- Slc2a3: (TS28, RT-PCR); (TS21, RNA in situ)
- Prkcb: (TS28, RT-PCR) PMID:10882525
- Otud6b: (TS28, knock-in reporter) PMID:24194600
- Myo5b: (TS23, RNA in situ)
- Htr2b: (TS28, RT-PCR)
- Zik1: (TS23, RNA in situ); (TS28, northern) PMID:8910362
- Adora2a: (TS28, RT-PCR)
- Zbtb24: (TS23, RNA in situ)
- Ogdh: (TS28, RT-PCR) PMID:16901643
- Csrnp2: (TS28, northern) PMID:17726538
- Zhx3: (TS28, knock-in reporter) PMID:24194600; (TS23, RNA in situ)
- Rcor3: (TS23, RNA in situ)
- Brme1: (TS23, RT-PCR) PMID:32460033; (TS21, RT-PCR) PMID:32460033; 3 more
- Habp4: (TS28, RT-PCR) PMID:23894536
- Ccne1 (cyclin E1): (TS23, RT-PCR) PMID:35084365
- Zfp329: (TS23, RNA in situ)
- Dync1i1 (dynein cytoplasmic 1 intermediate chain 1): (TS23, RNA in situ) PMID:21267068; (TS28, RT-PCR) PMID:20657784
- Cnot8: (TS28, western) PMID:21741365
- Grb2: (TS28, northern) PMID:7689150; (TS23, RNA in situ); 1 more
- G3bp2: (TS27, western) PMID:33351795; (TS24, western) PMID:33351795
- Slc38a4: (TS22, RT-PCR) PMID:20168089
- Gtf2ird1: (TS20, immunohistochemistry) PMID:12971990; (TS28, RT-PCR) PMID:19111598; 4 more
- Snph: (TS28, knock-in reporter) PMID:24194600
- Lima1: (TS28, knock-in reporter) PMID:24194600
- Itga9: (TS21, RNA in situ)
- Cdkl4: (TS28, knock-in reporter) PMID:24194600
- Prdm1: (TS21, RNA in situ)
- Nedd4: (TS28, knock-in reporter) PMID:24194600
- Dstyk: (TS28, RNA in situ) PMID:17123648
- Itga6: (TS21, RT-PCR) PMID:8573717; (TS23, RNA in situ); 1 more
- Six4 (sine oculis-related homeobox 4): (TS23, RT-PCR) PMID:35084365
- Cnot7: (TS28, western) PMID:21741365
- Lpar1: (TS28, RT-PCR); (TS28, knock-in reporter) PMID:24194600
- Ovol2 (ovo like zinc finger 2): (TS23, RNA in situ)
- Angpt2: (TS28, RT-PCR) PMID:9846489
- Naxe: (TS28, knock-in reporter) PMID:24194600
- Il12rb2: (TS28, knock-in reporter) PMID:24194600
- Ttr: (TS21, RNA in situ)
- Cwc27: (TS28, knock-in reporter) PMID:24194600
- Zfp326: (TS23, RNA in situ)
- Slc38a1: (TS28, RT-PCR) PMID:31570606
- Tbxa2r: (TS28, RT-PCR)
- Mfap1b: (TS20, RNA in situ)
- B3galt5: (TS28, RT-PCR)
- Acd: (TS28, northern) PMID:15537664
- Tlx1: (TS23, RNA in situ)
- Rccd1: (TS28, knock-in reporter) PMID:24194600
- Arap1: (TS28, knock-in reporter) PMID:24194600
- Eci2: (TS28, knock-in reporter) PMID:24194600
- Izumo1r: (TS28, knock-in reporter) PMID:24194600; (TS28, RT-PCR) PMID:11111049
- Pnmt: (TS28, knock-in reporter) PMID:24194600
- Rrm1: (TS28, knock-in reporter) PMID:24194600
- Pabpn1l: (TS28, northern) PMID:15083517; (TS28, RT-PCR) PMID:38057116
- Pcp4l1 (Purkinje cell protein 4-like 1): (TS28, knock-in reporter) PMID:24194600
- Unc13b: (TS28, knock-in reporter) PMID:24194600
- Gabra3: (TS28, RT-PCR)
- Abi3: (TS28, knock-in reporter) PMID:24194600
- Prune1: (TS28, knock-in reporter) PMID:24194600
- Gnptg: (TS28, RT-PCR) PMID:15716021
- Ing2: (TS28, knock-in reporter) PMID:24194600; (TS23, RNA in situ)
- Il34: (TS28, RT-PCR) PMID:20504948
- Upk3a: (TS21, RNA in situ)
- Dmrta2: (TS20, RT-PCR) PMID:12609607; (TS20, RT-PCR) PMID:25082981; 9 more
- Gpc3: (TS23, RNA in situ); (TS23, RT-PCR) PMID:35084365
- Bcas3: (TS28, RT-PCR) PMID:16099728
- Aard: (TS20, RT-PCR) PMID:15533830; (TS20, RT-PCR) PMID:17486547; 14 more
- Emilin1: (TS28, RT-PCR) PMID:14996434; (TS21, RNA in situ)
- Crtap: (TS20, RNA in situ)
- Srp9: (TS28, knock-in reporter) PMID:24194600
- Nnat: (TS22, RT-PCR) PMID:20168089; (TS28, northern) PMID:7556909
- Esco2: (TS22, western) PMID:22699483; (TS22, RNA in situ) PMID:20826732
- Mageb3: (TS26, RT-PCR); (TS22, RT-PCR)
- Plcb3: (TS23, RNA in situ)
- Mgp: (TS28, RNA in situ); (TS20, RNA in situ)
- Tafa1: (TS28, knock-in reporter) PMID:24194600
- Ktn1: (TS28, northern) PMID:8912005
- Zfp180: (TS23, RNA in situ)
- Rcan1: (TS28, RT-PCR) PMID:12466854
- Nfkbia: (TS23, RNA in situ)
- Vti1a: (TS28, knock-in reporter) PMID:24194600
- Polr2a (polymerase (RNA) II (DNA directed) polypeptide A): (TS22, western) PMID:34301885
- Serpinb5: (TS28, knock-in reporter) PMID:24194600; (TS28, RNA in situ)
- Itgb2: (TS28, RT-PCR)
- Ino80d: (TS28, knock-in reporter) PMID:24194600
- Cdc25c: (TS28, northern) PMID:7601309
- Rxra: (TS26, RT-PCR) PMID:14967906; (TS23, RNA in situ); 3 more
- Meis1: (TS20, RNA in situ); (TS28, knock-in reporter) PMID:24194600
- Gulp1: (TS21, RNA in situ)
- Tbrg4 (transforming growth factor beta regulated gene 4): (TS22, RNA in situ) PMID:33749946
- Pms1: (TS28, knock-in reporter) PMID:24194600
- Rarres2: (TS23, RNA in situ)
- Mtch2: (TS20, RNA in situ)
- Gsta4: (TS23, RNA in situ) PMID:21267068
- Rnf32: (TS23, RNA in situ)
- Erap1: (TS28, RT-PCR)
- Pdpn: (TS28, knock-in reporter) PMID:24194600
- Rabl6: (TS28, knock-in reporter) PMID:24194600
- Ghrh: (TS28, RT-PCR)
- Zfp213: (TS23, RNA in situ)
- Klhl21: (TS23, RNA in situ)
- Zbtb43: (TS23, RNA in situ); (TS28, knock-in reporter) PMID:24194600
- Lcn2 (lipocalin 2): (TS28, knock-in reporter) PMID:24194600
- Fli1: (TS22, RNA in situ) PMID:12466854
- Zfp14: (TS28, knock-in reporter) PMID:24194600
- Dkk3 (dickkopf WNT signaling pathway inhibitor 3): (TS28, RT-PCR) PMID:10495270; (TS28, RT-PCR) PMID:18351675; 1 more
- Csnk2b: (TS23, RNA in situ)
- Akr1c14: (TS28, knock-in reporter) PMID:24194600
- Cab39l: (TS28, knock-in reporter) PMID:24194600
- Kcne5: (TS20, RT-PCR) PMID:16844427
- Sema3f: (TS23, RNA in situ)
- Marveld2: (TS28, knock-in reporter) PMID:24194600
- Acss2: (TS24, RNA in situ) PMID:12049778; (TS23, RNA in situ) PMID:12049778; 3 more
- Zfp263: (TS23, RNA in situ)
- St8sia1: (TS28, RT-PCR)
- Sox30 (SRY (sex determining region Y)-box 30): (TS23, RNA in situ); (TS28, RT-PCR) PMID:29848638; 6 more
- Pcgf2: (TS23, RNA in situ); (TS28, knock-in reporter) PMID:24194600
- Eras: (TS28, RT-PCR) PMID:28117393
- Ints10: (TS28, knock-in reporter) PMID:24194600; (TS20, RNA in situ)
- Aurkc: (TS28, northern); (TS28, RNA in situ)
- Alg11: (TS28, knock-in reporter) PMID:24194600
- Prkci (protein kinase C, iota): (TS28, RT-PCR) PMID:10882525
- Pnoc: (TS28, RT-PCR)
- Rnf20: (TS23, RNA in situ)
- C030029H13Rik (Riken cDNA C030029H13 gene): (TS28, RT-PCR) PMID:16901643
- Tbx20: (TS23, RNA in situ)
- Rab11fip4: (TS28, RT-PCR) PMID:17089410
- Ahr: (TS23, RNA in situ)
- Gtf3c1: (TS23, RNA in situ)
- Adora1: (TS28, RT-PCR); (TS28, knock-in reporter) PMID:24194600
- P4ha1: (TS20, RNA in situ)
- Mc2r: (TS20, RT-PCR) PMID:15533830
- Map2k6: (TS28, RT-PCR)
- Map7: (TS28, western) PMID:9745708; (TS28, northern) PMID:9745708; 1 more
- Dvl2: (TS27, RT-PCR) PMID:18351675; (TS28, RT-PCR); 1 more
- Hand2: (TS23, RNA in situ)
- Pknox2 (Pbx/knotted 1 homeobox 2): (TS23, RNA in situ)
- Unc45b: (TS28, RT-PCR) PMID:12383505
- D11Pas49: (TS28, RT-PCR) PMID:12383505
- Mnx1: (TS23, RNA in situ)
- Hhex: (TS23, RNA in situ)
- Fam53a: (TS20, RNA in situ)
- Sdhd (succinate dehydrogenase complex, subunit D, integral membrane protein): (TS21, RNA in situ) PMID:14595844
- Alx1 (ALX homeobox 1): (TS23, RNA in situ)
- Pcgf6: (TS28, western) PMID:12167161
- Trim2: (TS23, RNA in situ)
- Dmp1: (TS28, knock-in reporter) PMID:24194600
- Sqstm1: (TS23, RNA in situ); (TS28, RT-PCR)
- Zbtb32 (zinc finger and BTB domain containing 32): (TS28, knock-in reporter) PMID:24194600
- Sox4 (SRY (sex determining region Y)-box 4): (TS21, RT-PCR) PMID:28118982; (TS23, RNA in situ); 5 more
- Med17: (TS23, RNA in situ)
- Cryge: (TS28, knock-in reporter) PMID:24194600
- Ift38: (TS28, RT-PCR) PMID:23351563
- Alms1: (TS28, knock-in reporter) PMID:24194600
- Cdk9 (cyclin dependent kinase 9): (TS28, knock-in reporter) PMID:24194600
- Mafb: (TS23, RT-PCR) PMID:35084365
- Prkcg: (TS28, RT-PCR); (TS28, RT-PCR) PMID:10882525
- Dpm2: (TS28, knock-in reporter) PMID:24194600
- Cyp17a1: (TS23, RT-PCR) PMID:35084365; (TS28, RNA in situ) PMID:16003771; 5 more
- Rras2: (TS28, RT-PCR) PMID:22535521
- Runx3: (TS23, RNA in situ); (TS28, nuclease S1) PMID:11483356
- Oaz1: (TS28, RT-PCR)
- Btbd3: (TS28, knock-in reporter) PMID:24194600
- Cdk5: (TS28, RT-PCR)
- Wwtr1: (TS23, RNA in situ)
- Fgf9: (TS22, RT-PCR) PMID:15533830; (TS22, RT-PCR) PMID:30067986; 11 more
- Mis18a: (TS28, RT-PCR) PMID:12466854
- D11Pas59: (TS28, RT-PCR) PMID:12383505
- Ubtf: (TS23, RNA in situ)
- Creb3l1: (TS23, RNA in situ)
- Magea2: (TS26, RT-PCR); (TS22, RT-PCR)
- Col9a3: (TS20, RT-PCR) PMID:15533830; (TS23, RT-PCR) PMID:35084365
- Zfp524: (TS23, RNA in situ)
- Odad1: (TS28, knock-in reporter) PMID:24194600
- Igfbp7: (TS28, knock-in reporter) PMID:24194600; (TS20, RT-PCR) PMID:16844427; 2 more
- Elavl2: (TS28, RT-PCR); (TS27, RT-PCR) PMID:17567914
- Tspan13: (TS23, RNA in situ)
- Aldh1a3: (TS20, RT-PCR) PMID:19618468; (TS28, knock-in reporter) PMID:24194600
- Zfpm1: (TS23, RNA in situ)
- Tmed3: (TS28, knock-in reporter) PMID:24194600
- Kremen1: (TS28, RT-PCR) PMID:12421700
- Lrrk1: (TS28, knock-in reporter) PMID:24194600
- Susd6: (TS28, knock-in reporter) PMID:24194600
- Csnk2a1: (TS28, RT-PCR)
- Ces4a (carboxylesterase 4A): (TS28, knock-in reporter) PMID:24194600
- Fzd1: (TS28, RT-PCR); (TS28, RT-PCR) PMID:17532316; 3 more
- Hbb-y: (TS21, RNA in situ)
- Cimip7: (TS28, knock-in reporter) PMID:24194600
- Cdca8: (TS28, northern) PMID:18337066; (TS28, western) PMID:18337066
- Sema5a: (TS28, knock-in reporter); (TS28, RT-PCR); 1 more
- Ift43: (TS28, knock-in reporter) PMID:24194600
- Maff: (TS23, RNA in situ); (TS28, RT-PCR) PMID:10409670
- Rfx5: (TS23, RNA in situ)
- Igf2bp2: (TS28, RT-PCR) PMID:16049158; (TS28, RT-PCR) PMID:31406667; 3 more
- Brk1: (TS28, northern) PMID:20861187
- Ntan1: (TS28, RT-PCR)
- Rln1: (TS28, knock-in reporter) PMID:24194600
- Ifnk (interferon kappa): (TS28, knock-in reporter) PMID:24194600
- Phf21a: (TS23, RNA in situ)
- Nanos3 (nanos C2HC-type zinc finger 3): (TS21, RT-PCR) PMID:20174582; (TS26, RT-PCR) PMID:20707993; 3 more
- Aph1a: (TS28, knock-in reporter) PMID:24194600
- Trim13: (TS23, RNA in situ)
- Khdc1b: (TS27, RT-PCR) PMID:20668163; (TS28, RT-PCR) PMID:20668163
- Zfp12: (TS23, RNA in situ)
- Ncstn: (TS23, RNA in situ)
- Unc5cl: (TS21, RNA in situ)
- Hemk2: (TS28, RT-PCR) PMID:12466854
- 9230110F11Rik: (TS21, RNA in situ)
- Utrn: (TS28, RT-PCR)
- Lhx2: (TS23, RNA in situ)
- Nln: (TS23, RT-PCR) PMID:38310234; (TS25, RT-PCR) PMID:38310234; 2 more
- Cftr: (TS28, RT-PCR)
- Arhgef28: (TS25, RT-PCR) PMID:38310234; (TS23, RT-PCR) PMID:38310234; 2 more
- Icosl: (TS28, RT-PCR) PMID:12466854
- Ddit4: (TS20, RT-PCR) PMID:22797524; (TS21, RNA in situ) PMID:22797524; 3 more
- Pfdn5: (TS28, knock-in reporter) PMID:24194600
- Zfp526: (TS23, RNA in situ)
- Pls3: (TS28, immunohistochemistry) PMID:2686960
- Prss12: (TS28, RT-PCR)
- Grik1: (TS28, knock-in reporter) PMID:24194600
- Adam24: (TS20, RNA in situ)
- Syne4: (TS28, RT-PCR) PMID:22826121; (TS26, RT-PCR) PMID:22826121
- Gng2: (TS21, RNA in situ)
- Mcl1: (TS28, RT-PCR)
- Islr2: (TS21, RNA in situ)
- Sigmar1: (TS28, northern) PMID:14622179
- Kbtbd8: (TS23, RNA in situ)
- Alg10: (TS28, knock-in reporter) PMID:24194600
- Fam186b: (TS28, knock-in reporter) PMID:24194600
- Slc25a13: (TS20, RNA in situ)
- Lypd6: (TS20, RNA in situ) PMID:22844512; (TS21, RNA in situ) PMID:22844512; 2 more
- Hdac10: (TS28, knock-in reporter) PMID:24194600; (TS28, northern) PMID:11677242
- Hmgxb3: (TS23, RNA in situ)
- Mir449b: (TS28, RT-PCR) PMID:24982181
- Pcnx3: (TS28, knock-in reporter) PMID:24194600
- Dsc2: (TS28, RT-PCR)
- Slc40a1: (TS28, knock-in reporter); (TS28, RT-PCR)
- Cacna2d2: (TS23, RNA in situ)
- Elavl1: (TS28, knock-in reporter) PMID:24194600; (TS20, RNA in situ)
- Ptgds: (TS21, RNA in situ) PMID:17290426; (TS21, RT-PCR) PMID:25725066; 2 more
- Cnppd1 (cyclin Pas1/PHO80 domain containing 1): (TS28, knock-in reporter) PMID:24194600
- Rbms1: (TS28, knock-in reporter) PMID:24194600
- Marf1: (TS28, RT-PCR) PMID:28442784
- Dzip1: (TS21, RNA in situ); (TS20, RNA in situ)
- C1ql3: (TS28, RT-PCR) PMID:20525073
- Mthfd1 (methylenetetrahydrofolate dehydrogenase (NADP+ dependent), methenyltetrahydrofolate cyclohydrolase, formyltetrahydrofolate synthase): (TS28, knock-in reporter) PMID:24194600; (TS28, RT-PCR) PMID:24733394
